Organism: Homo sapiens
Source: DSigDB
Evidence: PubChem bioassay activity

Targets (1):
- RNASEH1 (ribonuclease H1)

Compound: Alkannin
